Organism: Homo sapiens
Source: ChEA3 tissue library, prostate
Content: genes co-expressed with the factor in samples of this tissue

Co-expressed genes (300):
ZNF766, ZNF268, ZNF674, ZNF556, ZNF382, ZNF788P, NKAP, ZNF665, TRIM72, ZNF546, ZNF570, LRRC57, ZNF566, ZNF554, ZNF850, ZBTB8A, CACNA1A, SAG, ZNF70, TMEM192, ZNF567, HERC2P5, ZNF713, ABCC9, ZNF793,
FCAR, HERC2P8, FAM227A, CA5A, ZFP82, RPS6KA5, IKZF3, ZNF383, ZNF791, PGBD4, ZKSCAN3, C2orf81, ZNF347, ACBD7, CRYBB2P1, SPINK9, ZNF431, TCF23, ZNF568, ZNF557, DLEU1, TSPAN10, KIF6, SLC28A2, MTO1,
ZNF506, FRRS1L, ZNF273, SVOP, ZNF426, LRTOMT, NPFFR1, ZNF891, ZNF527, ABRAXAS1, KIR3DX1, ANKS4B, EFCAB11, ZNF583, PRR19, C5AR2, ZNF396, MCF2L2, PCDHB1, ZBTB8B, PAAF1, ETFBKMT, RPP14, WDR31, ZBTB25,
ZNF320, P2RX5-TAX1BP3, DISP2, SLC35E3, ERCC4, GEMIN6, TSLIG3C, ZNF675, C4orf36, CFAP92, DCDC1, TRMT9B, ZNF573, PTGES3L, ZFP14, DNAL1, TMEM266, ZNF844, ZNF283, RP11-307A17.2, RNFT2, BCAS4, COL28A1, ORC4, GPALPP1,
AC073065.3, PDE4C, CD226, ZNF101, NIBAN3, NANOG, RAD51D, SLC60A2, GABPB2, ZNF85, CTD-2026D20.3, DNAAF1, FAM221A, ZNF785, SCAI, ZSCAN5A, ZNF667, KLHL33, GPR82, ORAI2, MOBP, TAF8, TLCD2, ZNF549, DMAC2L,
CACNG8, RNF125, MGAT4C, TOGARAM2, ZNF611, ZC3H6, RP11-551L14.4, ZNF90, LRMDA, FAAP24, WHAMMP3, DNAAF4, ZNF8, NCBP3, GPR155, ZNF774, ZNF100, CTD-2245F17.3, RP5-1000K24.2, NEK5, CCR4, CCL22, OR7D2, OR7E94P, TEX9,
ZNF234, PCDHA4, SGK3, SLC7A14, ACKR2, HYKK, NME7, METTL2B, SLC27A5, CNDP1, ZNF169, RP11-286N22.8, ZNF470, SCAND2P, TYW5, ZDHHC15, ZNF124, PPIL6, MTCO1P25, PDP2, SCIMP, MIPOL1, ODF2L, FOXL2NB, DHODH,
NSRP1, OPHN1, PCBD2, GOLGA8R, ZNF519, PLA2G4C, CFAP54, ATP6V0A2, CYB5R5, MAB21L3, RP11-111M22.2, SFXN2, RP11-47I22.4, TRMT10B, TMEM116, USP8, WDPCP, BLOC1S6, ZNF548, ZNF37A, SPC25, SLC2A11, RP11-1016B18.1, MAPKAPK5, SYNPO2L,
SSTR2, DDX25, XKR4, KPNA5, LINC02210, AP4S1, TMEM182, RRP8, AP1M1, XKR9, SLC25A16, CHST6, HINFP, LAIR1, SULT1B1, PEX26, CYSLTR1, ABHD18, ZNF280D, MORC4, SLC26A8, RP11-153M7.3, ZNF329, PDZD7, ZNF26,
NQO2, IYD, CRPPA, KCNE4, L2HGDH, RP11-44D5.1, CCT6B, ZNF141, RP11-583F2.1, GOLGA6L22, ZC3H11D, PRXL2C, SPATA31A7, ZNF493, RP11-849H4.2, CTCFL, SLC4A8, FAM241A, PARP15, DRC8, ZNF66, CTD-2521M24.4, ZNF562, LRRC49, VTI1A,
SHISA9, RP11-586D19.1, CHRNA7, KRABD5, ZNF529, C9orf85, DNAJC5B, RPAP2, ALG14, CCDC122, ABHD1, MEFV, GSG1, DNAJC18, SOX6, C8orf34, FAM227B, SLC5A5, SMAD2, ZFP30, MRPS17P1, RILPL1, ZNF200, ZDHHC24, TBC1D8B,
SLC9A4, PSPN, LYPD5, TMEM45A, NEDD4, HYCC2, MINDY2, PUS7L, KLHL6, AGO3, HTN1, AC156455.2, MORN3, ASB3, IFT81, CHST12, ZNF44, PLEKHA5, ATP10B, ZNF43, CORIN, ARID4B, FAM47E, CFAP97D1, SLC24A4

Transcription factor: ZNF829 (zinc finger protein 829)
